Organism: Drosophila melanogaster
Source: TFLink, small- and large-scale evidence

Targets (2):
btl, CG13196

Transcription factor: tgo (tango)
